Organism: Homo sapiens
Source: Harmonizome dataset GDSC Cell Line Gene Expression Profiles
Set type: cell line
Association: gene-cell line associations by differential expression of gene across cell lines
Measurement: gene expression by microarray

High expression (95):
UBE2D4, CLPB, HRH1, DDX10, FGF7, PIGL, DTWD1, TBX1, NEK4, ANXA10, SEPHS1, ABCC9, OCRL, PHLPP2, ADCY3, SCML1, PDGFRL, GHITM, LACTB2, ZFR, RPP21, NPY, PCCB, GK, KLHL7,
CRADD, B9D1, PMS1, ATR, TSEN2, TOMM34, NXT1, SUPV3L1, GTPBP2, EMC6, OLAH, ZNF177, TRPC1, THAP12, OXCT1, PRMT3, GBX2, GCAT, SLC4A7, MINPP1, ESM1, CSN1S1, HPRT1, ATXN7, JAK2,
CBL, CREM, FASTKD3, UTS2, PTX3, STIP1, RDH14, SPA17, HCCS, DEAF1, LARS2, CD320, NUP58, CAPRIN2, SATL1, UBE2D1, TRAPPC4, TBC1D12, DYNC1LI1, CCDC86, SDAD1, MLH3, ZDHHC4, DOCK3, RANGAP1,
BTAF1, PRKD1, IQCB1, THOC1, MECR, ARL2, TCFL5, MCAT, MARCHF5, YWHAH, CHORDC1, MTO1, PALS2, PTPRA, CUL2, VPS26A, RNF8, L2HGDH, JAM2, THYN1

Low expression (366):
P2RY4, H2AC15, SULT1A2, DOK5, APPBP2, ITGA9, ANK3, CLEC7A, SCN10A, MPDZ, CALB2, PRF1, ESR1, GYS2, CDK6, GLP1R, DSC1, PSD4, SNX19, GPR50, OR7A5, LGALS9, NFIB, IPO13, PSORS1C2,
IL18RAP, NPHP4, AQP2, MSH6, RECQL5, ALOXE3, FOXF1, TRH, DGKI, LRIG1, CX3CL1, NCR3, DNAH3, SPINK2, SETBP1, CNGB3, SIT1, PLCB2, ANGPT1, LY6G6C, KIR2DS1, CIDEA, CPLX3, PSTPIP1, LGI1,
BAGE, MARCHF1, WWOX, OR5I1, NUP210, POU4F1, APOH, ACSBG1, SEPTIN9, DCAF8, GNAL, CLTC, VSNL1, PRSS3P2, DNAAF1, TIMM10B, DNAI1, QPRT, CLSTN2, IL22RA1, SOX3, GAS7, FCGBP, ASPA, HLF,
GZMH, TBL1Y, IGKC, BTC, SYCP1, FABP7, LMAN1L, ABHD2, ENTPD2, KCNAB3, TRIB2, LRRC2, TEX11, APOC4, MAL, SCNM1, NFX1, SMG7-AS1, TNFSF15, BLK, SERPINA6, CDH1, ZMYND10, WNT1, CXCL10,
CST8, KRT33B, CRYGD, SLC26A10P, F7, SLC17A6, CYP2C8, ANKRD1, SDS, CIITA, PROX1, NR0B1, LILRB5, CCR7, TNP1, OR3A3, MOS, PADI2, LDB1, SYN3, TACR3, SCNN1G, KCNMB4, TLL1, ACE,
HBP1, DRD1, WDR26, EDN2, SNTG1, PRDM14, SEC14L3, DCSTAMP, FMO2, AQP4, POU3F2, PAX5, TLE1, TESC, CRHR1, SORL1, HPGD, APOD, XRCC1, ADH1A, TCL1A, IGHM, NFASC, ACAP1, DPH2,
KCNIP1, RPL10L, NRL, CD2, PNLIP, EDIL3, OLFML2B, LRRN2, VIPR2, MSMB, DLEC1, SYNGR4, SYT1, RBPMS, SPINK1, CLCN1, CETN1, NRG1, EDDM3A, FPR2, PSCA, TGFBR1, PLA2G5, ACTG1, OR2S2,
PIEZO2, ELAPOR1, IGFBP5, FGR, SPRR2C, KAT6B, IL10, KCNC1, GCNT1, CD1D, USH1C, LBP, POU6F2, ADGRG1, PGC, SMARCD1, IFNA5, TNIP3, CD69, SP140, KCNG1, HSPB3, FGF14, SOCS1, CA6,
TNS3, LDHAL6B, REM1, RANBP10, KIAA0408, BTBD9, SETD1B, SIRT3, KCNC2, LAMC2, COL4A1, TRAC, RAMP3, CLEC5A, ANGPTL7, ROBO4, TLR8, LILRA3, VIL1, KDM3B, FKBP15, ITK, FBP2, CA5A, NAT8B,
GRIA2, SLC6A12, KIR2DL3, IFNA4, DIO1, CRP, SERF2, FOXN3, GRIN2A, S100A7, GCG, KRT34, KRT84, ALPK3, NR1I2, LOC145678, MYH7, GKN1, PLAAT1, PRY, ANGPTL2, KRT13, DGKQ, SLC17A3, SLC6A7,
PIK3C2G, TNNI1, MYH8, LOXL1, RPL41, JAKMIP2, TBXAS1, PIWIL1, GNMT, TYR, PTPRJ, INHA, CAMKK2, MYH7B, SFPQ, EGLN3, NTRK3, ADCY1, ATOSB, OR3A1, MC3R, ITGB2, QPCT, DUOX2, BSDC1,
NUDT7, MTARC1, ATP8A1, GRIA3, DEFB1, ELANE, CD101, PRODH2, KCNE5, JCAD, GPR39, PODXL2, IRX4, S100A12, CPA1, CTNNA3, PCDHA10, FOXE3, LAD1, EEF1AKMT3, CCL23, LGR5, CCL4, LDB2, ITIH1,
CRYBA1, KRT32, PAPOLB, GRIK1, NPBWR2, ADAMDEC1, PSD3, PPBPP2, ECEL1, ARHGEF4, ADRB3, FLRT3, FBXW10B, CAV3, SULT2A1, HPS6, MXRA5, STMN4, GPX7, TGM3, MEAK7, CRCP, OR12D3, NEFH, NOVA1,
CFP, SLC28A2, TNF, BPI, ADRA1B, GIP, HBZ, FOXL1, MAPK11, CSH2, RPS24, ABLIM2, TRGV5, FXYD3, CNGA3, FGF6, FUT6, ODF1, CRYGB, BLZF1, GDF9, ABCA4, PCTP, HMX1, MS4A4A,
RPL27A, GDPD2, DGCR6L, RHO, DNAH9, CSF3R, TULP1, LOC650293, CYP2R1, MEF2C, DUSP10, B3GALT2, TOR1AIP2, FUT5, CXCL9, IMPG2

Gene list: 639-V
disease: carcinoma, transitional cell (Cell Line Ontology, CLO_0001448)
